Relations of Homo sapiens GDF3 in curated interaction databases, through Pathway Commons

GDF3 interacts with CALR (BioGRID) [PMID 33961781]; CRIPTO (BioGRID) [PMID 28126904]; IDH3B (IntAct/BioGRID) [PMID 26186194, 28514442, 33961781]; MICB (BioGRID) [PMID 33961781]; NPTX1 (IntAct/BioGRID) [PMID 28514442, 33961781]; NUP54 (BioGRID) [PMID 33961781]; NUP58 (BioGRID) [PMID 33961781]; PPM1A (IntAct/BioGRID) [PMID 26186194, 28514442, 33961781]; PPP4R1 (BioGRID) [PMID 33961781]; PQBP1 (BioGRID) [PMID 33961781]; SELENOO (BioGRID) [PMID 33961781]; VPS39 (BioGRID) [PMID 33961781].